Gene list: intermediate stratum of SeDg
Species: Mus musculus
Database: Enrichr library Allen Brain Atlas
Set type: genes expressed above or below the brain average in a brain structure
Resource: http://www.brain-map.org/

Up-regulated or higher (301):
Aamp, Adamts18, Adarb2, Adcy5, Adgrg1, Adora2a, Aldh1b1, Alk, Alppl2, Ap4m1, Hap1, Apobec4, Ar, Arl6, Arx, Ascl1, Atp11b, Baiap3, Bcl11b, Bex4, Bicdl2, Blcap, Brms1, C12ORF10, C1qc,
C22ORF23, C2ORF44, C6ORF201, C7ORF34, Ca1, Ca11, Cacna2d3, Cadm1, Cartpt, Cbx5, Ccdc6, Ccdc7a, Cd1d1, Cdc27, Cdca7, Cdh8, Cdkn2c, Cebpe, Cenph, Chad, Chmp1b, Chrm5, Chrna10, Chrna2, Cmas,
Cnot10, Col2a1, Col6a1, Cop1, Copg2, Coq8b, Crabp1, Crh, Crym, Cryzl1, Csmd3, Ctss, Daam1, Dapk2, Dbr1, Ddb2, Ddx52, Depdc7, Dgat2, Dlx6, Dock10, Dock6, Dpy19l3, Drd1, Drd2,
Drd3, Dzip1l, Ebf4, Ecel1, Eef1b2, Elfn1, Elmo1, Epm2aip1, Erlin1, Ezr, Fam53a, Fbxl4, Flrt3, Fmo5, Gabrg1, Gad1, Gad2, Galr1, Gbx1, Glt6d1, Gnai2, Gnal, Gnb4, Golga5, Gpank1,
Gpc3, Gpc5, Gpr101, Gpr149, Gpr17, Gpr22, Gpr6, Gpr62, Gpr83, Gpr88, Gprin3, Grm7, Gtf3a, Gtf3c6, Ngb, Gtsf1l, Gucy1a1, H2ac15, H2az2, Hapln1, Hirip3, Hmgb4, Hmgxb3, Hoxa10, Hs2st1,
Htr7, Hyal2, Hydin, Il1rl2, Il36a, Insyn2a, Itgb1bp1, Itprip, Kcna5, Kcnq5, Khk, KIAA1024L, Klhl29, Klhl5, Klhl7, Ldoc1, Lhx6, Lhx9, Lmln, Lmod3, LOC101929469, LOC728392, Lratd1, Lsg1, Lsm10,
Lypd1, Magel2, Magohb, Malt1, Man1a, Mb, Med16, Mesd, Mest, Mid2, Morn1, Mpo, Msx2, Mttp, Myo1a, Ncam1, Ncaph, Ndn, Nenf, Neto1, Nlrc5, Nnat, Nol3, Npy2r, Nr2c1,
Nrsn2, Nsfl1c, Nt5c1b, Nt5dc1, Ntn1, Ntrk1, Nts, Ocm, Oprk1, OR1I1, Or51a7, Or51f2, P3h3, Papolb, Pbx3, Pcca, Pcdh11x, Pcdh8, Pde10a, Pde11a, Pde1a, Pde1c, Pdgfra, Pdyn, Peg10,
Penk, Pex7, Pgpep1l, Phka1, Phospho2, Pla2g3, Plekha7, Pnma2, Ppp1r2, Prkg1, Prpf38b, Prss37, Psapl1, Ptafr, Ptges, Rab27b, Rbpjl, Rgs10, Rgs2, Rgs20, Rgs9, Rgs9bp, Ric8b, Ring1, Ripk3,
Rpf2, Rps15, Rps21, Rxfp3, S100pbp, Sack1b, Scarb2, Sema3c, Serpina9, Serpinb2, Sertad4, Sesn3, Shkbp1, Sigirr, Sla2, Slc10a4, Slc17a8, Slc26a3, Slc32a1, Slc40a1, Slc6a1, Sorcs3, Srsf7, Ssbp4, Syde2,
Syt10, Syt6, Sytl5, Taar5, Tac2, Tacr1, Tacr3, Tbc1d16, Tbxa2r, Tcerg1l, Tex22, Tfap2e, Thbs3, Thumpd1, Tial1, Tifa, Tm4sf20, Tmed1, Tmem183a, Tmem38b, Tmem86a, Tmem91, Tmprss3, Tmx4, Tnfsf14,
Tox4, Tpo, Trim55, Trp73, Txndc2, Txndc5, Usp11, Usp50, Vat1, Vat1l, Wfdc9, Wfs1, Wnt16, Wnt3a, Wsb1, Xpo1, Zbtb2, Zbtb20, Zbtb7b, Zcchc12, Zdbf2, Zfp667, Zmym3, ZNF483, Zng1,
Zswim5

Down-regulated or lower (300):
A1bg, Aard, Abcb8, Acadm, Adam2, Adat2, Adcy4, Adprhl1, AIM1, Aldh7a1, Allc, Anks1, Aoc2, Ap3m1, Apba1, Apbb2, Arap1, Arfip1, Arhgap9, Arl6ip4, Ascc3, Atp9b, B3gnt7, Bcdin3d, Bdh2,
Bmp5, Bmp6, C16ORF92, C1ORF56, C1QTNF9B, C2cd2, C2ORF72, C4ORF22, C5ar1, Ca5a, Cacna1s, Carmil2, Cbx8, Ccdc39, Cd164l2, Cd19, Cd3g, Cdc42bpg, Cdk5rap2, Cdon, Chek2, Chlsn, Ciita, Ckmt2, Clec4f,
Cmbl, Coq9, Cpeb1, Crisp1, Csnk1d, Csnk1g3, Cwf19l2, Cxcl3, Cxxc5, CYP4F2, Cysltr1, Dab2ip, Dapk3, Dars1, Dcaf4, Ddx11, Ddx56, Dennd3, Dhps, Dhx37, Dmrtb1, Dolk, Drg2, Eef1akmt1, Eif2b3,
Ell2, Elovl2, Elp4, Eml4, Ephb3, Ephb4, Eri1, Fam8a1, Fan1, Fbln5, Fbln7, Fbxl15, Fmo4, Foxi1, Frmpd1, Fsip1, Fth1, Fxyd3, Fzd9, Gab3, Gale, Gfral, Gins4, Gja8, Glb1,
Glrx5, Gml, Gnpda1, Gnptab, Golph3, Golt1a, Gpatch2, Gprc6a, Grk2, Haus3, Hax1, Hdhd3, Helb, Helq, Hemk1, Hes2, Hmcn1, Hnf4g, Hsd17b14, Hsh2d, Inhbb, Itga7, Itgb6, Katnb1, Kcnj3,
Kcnn1, KIAA0196, KIAA0825, Kif13b, Kif1c, Kpna1, Laptm4a, Larp6, Lax1, Lepr, Lig3, Lim2, Tgs1, Lmf1, Lrrfip1, Lrwd1, Mafg, Magee2, Manba, Map2k2, Map3k6, Mapk13, Matcap1, Mbd1, Mcm9,
Mef2b, Mepe, Mob4, Mreg, Mrpl11, Mrpl47, Mrps34, Mtch2, Mthfsd, Myadm, Myf5, Naa20, Necab3, Neurl3, Nfic, Nkpd1, Nmnat1, Nol10, Nop10, Nox3, Npvf, Nrn1, Nrn1l, Or2b11, OR5J2,
Osm, Ostn, Otop1, Oxnad1, P4ha2, Pabir2, Pakap, Papln, Pcdhb11, Pcdhb16, Phf7, Phpt1, Pias3, Pigx, Pin1, Pla2g7, Poglut1, Polr1c, Polr2a, Polr3k, Pomp, Pparg, Ppfia1, Ppp1r14d, Prdx4,
Prss56, Psenen, Rab10, Rab38, Rab43, Rbfa, Rc3h1, Renbp, Rhpn1, Rims1, Rnf217, Rnf41, Rpa1, Rptn, Rtp2, Runx1, Ruvbl1, Rwdd1, Sack1e, Scrt2, Sec23a, Sec24b, Septin5, Sh2b2, Sh3bgrl2,
Sh3tc1, Shox2, Slc17a3, Slc22a2, Slc25a20, Slc30a3, Slc38a12, Slc43a1, Slc5a9, Slu7, Smg6, Snap23, Snap29, Snrnp25, Socs4, Spa17, Spata20, Spice1, Spmip8, Stap2, Stard10, Stard13, Suds3, Szt2, Tada1,
Tapt1, Tas1r2, Tbc1d1, Tbc1d12, Tdp2, Tdrd9, Terb1, Tg, Tgif1, Thumpd2, Tie1, Tigd5, Tle6, Tmed6, Tmem106a, Tmem216, Tmem221, Tmem82, Tmprss11f, Tnks2, Tomm22, Trim14, Tsc22d4, Tsen2, Tspan12,
Ttll7, Tymp, Ubap1, Ubl4a, Ubqln3, Ubxn11, Ubxn2a, Unc119b, Usp44, Utp3, Vegfd, Vgll4, Wdr25, Wiz, Wrap53, Zbtb8os, Zfp128, Zfp639, Zfp652, Zfp691, Zic3, ZNF420, ZNF565, ZNF585A, ZNF665
